Gene list: enriched genes after skilled learning
Species: Homo sapiens
Database: Enrichr library Enrichr Users Contributed Lists 2020
Set type: gene lists contributed by users
Resource: https://maayanlab.cloud/Enrichr

Genes (340):
ABCA12, ABHD1, ACSBG1, ACTA2, ACTN1, ACTN2, ACTN4, ADORA2B, ADRA2A, ADRA2B, ADTRP, AGT, ALOX5AP, ALPL, AMOT, ANGPT2, ANGPT4, ANK2, ANKRA2, ANKRD63, AP1S2, APEX1, APOE, APOLD1, ARHGAP24,
ARHGAP8, ASIC4, ATP6V1C2, B2M, BAIAP3, BCAM, BOK, BRDT, C1QA, C1QB, C1QC, C1R, C2, C3, CACNG5, CADM2, CALB2, CALCRL, CALU, CAMK2D, CCR5, CD180, CDC26, CDH23, CDH4,
CDHR1, CDIPT, CDKN1A, CDKN1C, CHRM5, CHRNA2, CHRNA6, CILP, CLEC14A, CLIP2, COL25A1, COL4A6, COL5A3, COL6A3, CPNE4, CPQ, CREB3, CREG1, CRISPLD2, CRYM, CSF1R, CSNK2B, CSPG4, CST3, CST6,
CTSH, CTSS, CTSZ, CYP46A1, CYTH4, DACH1, DBN1, DDIT4, DHX8, DNASE2, DNER, DNLZ, DOLPP1, DRD1, DRD5, DUSP5, EFNB1, EGR1, EGR2, EGR4, ENDOU, ENPP3, ESR1, FAM107A, FAT4,
FBLN5, FBXO46, FBXW11, FCGBP, FCRL2, FGF10, FGL2, FIBIN, FIGN, FILIP1, FOS, FOSB, FPGT, FRZB, FZD2, FZD9, GAA, GABRA2, GABRQ, GAL3ST4, GALR1, GDPD2, GLRA2, GNAL, GPR101,
GREM1, GRN, HPCAL1, HPGD, HPSE, HSD17B12, HSPA2, HTR2C, ICOSLG, IFIT3, IGSF1, IKZF3, IL16, INPP4B, ISLR, ITGA9, ITGAM, ITGB2, ITGB5, ITIH2, ITIH5, KCNJ5, KCNK1, KLF4, LAMA1,
LAMA5, LAMC3, LAPTM5, LEF1, LFNG, LGALS3BP, LIMCH1, LMO1, LMO3, LMO7, LNX2, LPAR3, LPAR5, LPL, LRRC3, LSM2, MAGEE2, MAGT1, MANSC1, MAPK8IP2, MAS1, MDGA1, MFSD2A, MPEG1, MPRIP,
MRC2, MS4A6A, MS4A6E, MYADML2, MYPN, NDNF, NDST4, NECAB2, NEGR1, NFAM1, NFKBIA, NKAIN3, NLGN3, NNAT, NOSTRIN, NPTX2, NPTXR, NPY2R, NR2F2, NRP2, NTSR1, NXF2, NXF2B, OAF, P2RY13,
PACSIN2, PAFAH1B3, PAPLN, PAQR5, PARD3B, PCDH18, PDE10A, PDGFB, PDYN, PENK, PER1, PHACTR2, PID1, PIGC, PKP2, PLAGL1, PLAT, PLCXD3, PLD4, PLEKHH2, PLTP, PLXNB2, PMEL, PNOC, POP5,
PPP1R9A, PRAF2, PREP, PROCR, PRRG2, PTPN7, PTPRO, PTPRZ1, RARRES1, RBP4, RCN1, RDH12, REC114, RFTN1, RGS14, RGS9, RLN1, RLN2, RPH3AL, RPLP1, RPN2, RPRM, RPS2, RXRG, S1PR2,
SCAP, SCG2, SCG5, SCN11A, SCN4A, SCNN1G, SELPLG, SERPINE1, SH2D1B, SHROOM3, SIGLEC14, SIGLEC5, SIK1, SLA, SLC16A14, SLC19A3, SLC24A1, SLC26A1, SLC30A1, SLC38A3, SLC39A6, SLC39A9, SLC43A3, SLC9A4, SLCO1C1,
SMIM15, SOD3, SOX11, SPARC, SPON1, SPTBN1, SPTBN2, SPTLC3, SRD5A3, SRGN, SST, STBD1, STEAP3, STMN3, SUCNR1, SULT1A1, SULT1A2, SULT1A3, SULT1A4, SURF4, SUSD3, SYNDIG1L, SYNPO2, TEK, TET1,
TFAP2D, THBS1, TIAM1, TIE1, TIMP2, TLL1, TLR2, TLR7, TLR9, TMEM119, TMEM130, TMEM132E, TMEM163, TMEM176A, TMEM86A, TMEM9B, TMIE, TMTC4, TNXA, TNXB, TOR4A, TREM2, TRHR, TRIM37, TRIM54,
TSHR, TSPAN9, TTLL9, TUBB2A, TYROBP, UNC13C, USP18, USP41P, VTN, VWF, WIPF3, WNT4, XAF1, ZCCHC12, ZCCHC18
